microRNA set: NR3C2
Species: Homo sapiens
Database: miEAA, NPInter mature

microRNAs (22):
hsa-miR-153-3p, hsa-miR-181a-3p, hsa-miR-32-3p, hsa-miR-548o-3p, hsa-miR-183-3p, hsa-miR-181d-5p, hsa-miR-431-3p, hsa-miR-515-3p, hsa-miR-548e-3p, hsa-miR-181b-5p, hsa-miR-363-3p, hsa-miR-1972, hsa-miR-31-3p, hsa-miR-1227-3p, hsa-miR-519e-3p, hsa-miR-548a-3p, hsa-miR-548g-3p, hsa-miR-4252, hsa-miR-629-3p, hsa-miR-495-3p, hsa-miR-1323, hsa-miR-548f-3p
